GO term: translation initiation factor activity
Species: Nakaseomyces glabratus CBS 138
Database: Gene Ontology annotations
Description: Functions in the initiation of ribosome-mediated translation of mRNA into a polypeptide.
Identifier: GO:0003743
Parent terms: is a translation factor activity
Aspect: molecular function
Evidence codes: IEA electronic annotation

Genes annotated directly: enables, IEA (10):
SUI2, CAGL0E03289g, CAGL0H04675g, CAGL0B01837g, CAGL0C01221g, CAGL0L02915g, CDC33, CAGL0B03927g, TIF5, CAGL0G09669g
